LOC100131564
Homo sapiens, miEAA, NPInter precursor

microRNAs (3):
hsa-mir-216b, hsa-mir-107, hsa-mir-150
